GO0034235 gpi anchor binding
Homo sapiens, miEAA, miRWalk GO mature

microRNAs (5):
- hsa-miR-1-3p
- hsa-miR-16-5p
- hsa-let-7b-5p
- hsa-miR-7-5p
- hsa-miR-101-3p
